microRNA set: mir-3960
Species: Mus musculus
Database: miEAA, miRBase Family precursor

microRNAs (1):
- mmu-mir-3960
